Organism: Mus musculus
Source: MSigDB 2026.2.Mm, Mammalian Phenotype Ontology

Members (5):
Bmp7, Crebbp, Gsk3b, Hoxc4, Zbtb16

Gene list: MP_XIPHOID_PROCESS_FORAMEN
the appearance of a hole or holes in the caudal tip of the sternum
Exact source: MP:0004679
